microRNA: gga-miR-6692-5p
Species: Gallus gallus
Database: miRDB v6.0
Method: targets predicted by MirTarget, scored from 50 to 100; a score above 80 is most likely real

Predicted targets, score 80 to 90 (47):
ARSB, EPAS1, AP3S1, CDH5, UBE2R2L, LIN7C, AKNAD1, SLC2A11, NDFIP2, IQGAP2, ELFN1, PUM1, GOLIM4, XAF1, EPHX1L, PLEKHA3, KHDRBS3, CCDC92, TSTD1, SEPTIN14, NYX, G2E3, MED10, VPS26A, TNPO1,
HACE1, SPRED2, PPP1R9A, ATAD1, FER1L4, CCT8, ZNF536, DLG5, CCZ1, RAP1GDS1, ETNPPL, RAC1, EIF3J, VAPA, CPEB4, ANKRD44, PROX1, ANKHD1, GALNT12, FBXO28, LMOD2, NDRG1

Predicted targets, score 90 to 100 (15):
- PPM1B (protein phosphatase, Mg2+/Mn2+ dependent 1B)
- ZBTB42 (zinc finger and BTB domain containing 42)
- C16orf52 (C16orf52 homolog)
- PPEF2 (protein phosphatase with EF-hand domain 2)
- SLC35D1 (solute carrier family 35 member D1)
- PCTP (phosphatidylcholine transfer protein)
- FGD4 (FYVE, RhoGEF and PH domain containing 4)
- SAMD8 (sterile alpha motif domain containing 8)
- LATS2 (large tumor suppressor kinase 2)
- RGS10 (regulator of G-protein signaling 10)
- ABCC2 (ATP binding cassette subfamily C member 2)
- TMPO (thymopoietin)
- OSGEPL1 (O-sialoglycoprotein endopeptidase like 1)
- SEH1L (SEH1 like nucleoporin)
- DCDC2 (doublecortin domain containing 2)

Transcript models since retired from RefSeq, score 80 or more (27):
XM_004946813, XM_004946814, XM_015274672, XM_015275348, XM_015275351, XM_015275946, XM_015276420, XM_015281920, XM_015281921, XM_015282673, XM_015283621, XM_015283693, XM_015284813, XM_015284814, XM_015288909, XM_015292484, XM_015292485, XM_015292486, XM_015292487, XM_015292489, XM_015292490, XM_015292499, XM_015292752, XM_015296201, XM_015296202,
XM_415108, XM_415922
